Organism: Homo sapiens
Source: Human Protein Atlas

Genes (81):
CH25H, COQ6, COQ7, CYP11A1, CYP11B1, CYP11B2, CYP17A1, CYP19A1, CYP1A1, CYP1A2, CYP1B1, CYP20A1, CYP21A2, CYP24A1, CYP26A1, CYP26B1, CYP26C1, CYP27A1, CYP27B1, CYP27C1, CYP2A13, CYP2A6, CYP2A7, CYP2B6, CYP2C18,
CYP2C19, CYP2C8, CYP2C9, CYP2D6, CYP2E1, CYP2F1, CYP2J2, CYP2R1, CYP2S1, CYP2U1, CYP2W1, CYP39A1, CYP3A4, CYP3A43, CYP3A5, CYP3A7, CYP46A1, CYP4A11, CYP4A22, CYP4B1, CYP4F11, CYP4F12, CYP4F2, CYP4F22, CYP4F3,
CYP4F8, CYP4V2, CYP4X1, CYP4Z1, CYP51A1, CYP7A1, CYP7B1, CYP8B1, DBH, DOHH, FMO1, FMO2, FMO3, FMO4, FMO5, JMJD7, KMO, MICAL1, MICAL2, MICAL3, MOXD1, OSGIN1, OSGIN2, PAH, PAM,
TBXAS1, TH, TPH1, TPH2, TYR, TYRP1

Gene class: Monooxygenase
